Organism: Homo sapiens
Source: miEAA, GO Annotations indirect mature

microRNAs (752):
hsa-miR-7977, hsa-miR-4451, hsa-miR-4516, hsa-miR-6849-3p, hsa-miR-4318, hsa-miR-3180-5p, hsa-miR-9-5p, hsa-miR-524-5p, hsa-miR-6887-3p, hsa-miR-6745, hsa-miR-23a-3p, hsa-miR-6765-5p, hsa-miR-6895-5p, hsa-miR-200b-3p, hsa-miR-4645-5p, hsa-miR-7108-3p, hsa-miR-1972, hsa-miR-6779-3p, hsa-miR-2682-5p, hsa-miR-590-3p, hsa-miR-4753-3p, hsa-miR-372-3p, hsa-miR-3672, hsa-miR-4650-5p, hsa-miR-329-3p,
hsa-miR-29a-5p, hsa-miR-4463, hsa-miR-302b-5p, hsa-miR-5580-3p, hsa-miR-4640-5p, hsa-miR-1322, hsa-miR-625-5p, hsa-miR-532-3p, hsa-miR-6832-3p, hsa-miR-199b-5p, hsa-miR-3622b-5p, hsa-miR-4778-3p, hsa-miR-520e-3p, hsa-miR-6827-5p, hsa-miR-3160-3p, hsa-miR-4300, hsa-miR-6862-5p, hsa-miR-4728-5p, hsa-miR-520f-5p, hsa-miR-16-5p, hsa-miR-328-5p, hsa-miR-3184-5p, hsa-miR-3925-3p, hsa-miR-4310, hsa-miR-1825,
hsa-miR-940, hsa-miR-203a-5p, hsa-miR-146b-3p, hsa-miR-6089, hsa-miR-4750-3p, hsa-miR-6851-5p, hsa-miR-4768-5p, hsa-miR-4694-5p, hsa-miR-6744-3p, hsa-miR-122-3p, hsa-miR-155-5p, hsa-miR-3154, hsa-miR-5590-3p, hsa-miR-331-3p, hsa-miR-3179, hsa-miR-591, hsa-miR-4795-3p, hsa-miR-3926, hsa-miR-187-5p, hsa-miR-4655-5p, hsa-miR-4279, hsa-miR-6722-3p, hsa-miR-502-5p, hsa-miR-1294, hsa-miR-9-3p,
hsa-miR-129-2-3p, hsa-miR-4492, hsa-miR-373-3p, hsa-miR-2053, hsa-miR-4716-3p, hsa-miR-183-5p, hsa-miR-377-3p, hsa-miR-664b-3p, hsa-miR-125b-5p, hsa-miR-6760-5p, hsa-miR-1-3p, hsa-miR-19a-3p, hsa-miR-3065-3p, hsa-miR-199a-5p, hsa-miR-6754-3p, hsa-miR-30e-5p, hsa-miR-548g-5p, hsa-miR-5002-5p, hsa-miR-99a-5p, hsa-miR-765, hsa-miR-548z, hsa-miR-5195-3p, hsa-miR-548h-3p, hsa-miR-4699-5p, hsa-miR-150-5p,
hsa-miR-6808-5p, hsa-miR-5193, hsa-miR-4739, hsa-miR-548a-3p, hsa-miR-4524a-3p, hsa-miR-6753-5p, hsa-miR-6770-5p, hsa-miR-4443, hsa-miR-3667-3p, hsa-miR-93-5p, hsa-miR-6727-3p, hsa-miR-7159-5p, hsa-miR-548az-3p, hsa-miR-181d-5p, hsa-miR-6079, hsa-miR-1273h-5p, hsa-miR-6829-3p, hsa-miR-6826-3p, hsa-miR-548e-3p, hsa-miR-7158-5p, hsa-miR-8085, hsa-miR-4291, hsa-miR-608, hsa-miR-4786-5p, hsa-miR-4434,
hsa-miR-6736-5p, hsa-miR-181d-3p, hsa-miR-1301-3p, hsa-miR-7976, hsa-miR-5009-3p, hsa-miR-1200, hsa-miR-520f-3p, hsa-miR-6749-3p, hsa-miR-3149, hsa-miR-323a-5p, hsa-miR-6513-3p, hsa-miR-30b-5p, hsa-miR-4758-3p, hsa-miR-6847-5p, hsa-miR-1976, hsa-miR-567, hsa-miR-548x-3p, hsa-miR-6873-5p, hsa-miR-1468-3p, hsa-miR-1283, hsa-miR-548aq-3p, hsa-miR-548f-5p, hsa-miR-514b-5p, hsa-miR-1202, hsa-miR-636,
hsa-miR-4537, hsa-miR-7111-3p, hsa-miR-5196-3p, hsa-miR-6764-5p, hsa-miR-4677-3p, hsa-miR-4760-3p, hsa-miR-132-3p, hsa-miR-649, hsa-miR-6738-5p, hsa-miR-6784-5p, hsa-miR-4267, hsa-miR-1271-5p, hsa-miR-5000-3p, hsa-miR-744-5p, hsa-miR-6867-5p, hsa-miR-122-5p, hsa-miR-371a-5p, hsa-miR-4763-3p, hsa-miR-433-5p, hsa-miR-192-3p, hsa-miR-769-5p, hsa-miR-3163, hsa-miR-5004-3p, hsa-miR-3121-3p, hsa-miR-449c-5p,
hsa-miR-1266-3p, hsa-miR-4666a-5p, hsa-miR-21-5p, hsa-miR-34b-5p, hsa-miR-3622b-3p, hsa-miR-4717-5p, hsa-miR-5196-5p, hsa-miR-645, hsa-miR-3928-3p, hsa-let-7b-5p, hsa-miR-579-3p, hsa-miR-302a-5p, hsa-miR-1293, hsa-miR-544a, hsa-miR-1277-5p, hsa-miR-4270, hsa-miR-548f-3p, hsa-miR-223-5p, hsa-miR-484, hsa-miR-18b-5p, hsa-miR-127-3p, hsa-miR-4642, hsa-miR-195-5p, hsa-miR-548aw, hsa-miR-125a-3p,
hsa-miR-497-5p, hsa-miR-4713-5p, hsa-miR-6831-5p, hsa-miR-675-3p, hsa-miR-6883-5p, hsa-miR-6734-3p, hsa-miR-4693-3p, hsa-miR-4757-5p, hsa-miR-7106-5p, hsa-miR-1252-3p, hsa-miR-6734-5p, hsa-miR-6787-3p, hsa-miR-4468, hsa-miR-206, hsa-miR-4720-3p, hsa-miR-328-3p, hsa-miR-655-5p, hsa-miR-92a-2-5p, hsa-miR-6832-5p, hsa-miR-3065-5p, hsa-miR-188-5p, hsa-miR-6801-3p, hsa-miR-142-3p, hsa-miR-5011-5p, hsa-miR-4474-5p,
hsa-miR-5197-3p, hsa-miR-432-5p, hsa-miR-211-5p, hsa-miR-23a-5p, hsa-miR-212-3p, hsa-miR-6838-5p, hsa-miR-7974, hsa-miR-4704-3p, hsa-miR-18a-5p, hsa-miR-2355-3p, hsa-miR-1909-3p, hsa-miR-4722-3p, hsa-miR-5680, hsa-miR-140-5p, hsa-miR-324-3p, hsa-miR-6735-3p, hsa-miR-877-3p, hsa-miR-548aj-3p, hsa-miR-377-5p, hsa-miR-1914-3p, hsa-miR-6504-5p, hsa-miR-455-3p, hsa-miR-3919, hsa-miR-548ae-3p, hsa-miR-432-3p,
hsa-miR-4428, hsa-miR-3529-5p, hsa-miR-6811-3p, hsa-miR-6130, hsa-miR-130b-5p, hsa-miR-4794, hsa-miR-873-5p, hsa-miR-6756-5p, hsa-miR-6732-5p, hsa-miR-4701-3p, hsa-miR-1233-5p, hsa-miR-3668, hsa-miR-8064, hsa-miR-1262, hsa-miR-4804-3p, hsa-miR-6133, hsa-miR-4744, hsa-miR-6760-3p, hsa-miR-143-3p, hsa-miR-548az-5p, hsa-miR-1208, hsa-miR-19b-3p, hsa-miR-1255a, hsa-miR-1183, hsa-miR-4282,
hsa-miR-182-5p, hsa-miR-514b-3p, hsa-miR-124-3p, hsa-miR-6779-5p, hsa-miR-4673, hsa-miR-200c-3p, hsa-miR-100-5p, hsa-miR-5690, hsa-miR-3663-3p, hsa-miR-4316, hsa-miR-6878-3p, hsa-miR-302a-3p, hsa-miR-519b-3p, hsa-miR-6792-3p, hsa-miR-7-1-3p, hsa-miR-6842-5p, hsa-miR-3121-5p, hsa-miR-5194, hsa-miR-6754-5p, hsa-miR-5591-5p, hsa-miR-1236-5p, hsa-miR-5187-5p, hsa-miR-449a, hsa-miR-6868-3p, hsa-miR-6837-3p,
hsa-miR-619-3p, hsa-miR-5583-3p, hsa-miR-15b-5p, hsa-miR-142-5p, hsa-miR-4286, hsa-miR-767-5p, hsa-miR-892b, hsa-miR-548s, hsa-miR-6759-3p, hsa-miR-449b-5p, hsa-miR-6127, hsa-miR-6511a-5p, hsa-miR-6871-3p, hsa-miR-2115-5p, hsa-miR-5703, hsa-miR-3941, hsa-miR-6070, hsa-miR-6846-3p, hsa-miR-145-5p, hsa-miR-4520-5p, hsa-miR-1247-3p, hsa-miR-5580-5p, hsa-miR-4776-3p, hsa-miR-106a-5p, hsa-miR-629-3p,
hsa-miR-548j-3p, hsa-miR-6756-3p, hsa-miR-8062, hsa-miR-221-3p, hsa-miR-4796-3p, hsa-miR-520d-3p, hsa-miR-4498, hsa-miR-6895-3p, hsa-miR-4658, hsa-miR-296-3p, hsa-miR-584-3p, hsa-miR-4687-5p, hsa-miR-548c-3p, hsa-miR-519e-5p, hsa-miR-4253, hsa-miR-6833-3p, hsa-miR-30d-5p, hsa-miR-30b-3p, hsa-miR-5088-3p, hsa-miR-519a-3p, hsa-miR-148b-3p, hsa-miR-371b-5p, hsa-miR-3665, hsa-miR-1913, hsa-miR-6893-5p,
hsa-miR-627-3p, hsa-miR-488-3p, hsa-miR-196a-3p, hsa-miR-4495, hsa-miR-4441, hsa-miR-544b, hsa-let-7d-5p, hsa-miR-4646-3p, hsa-miR-3609, hsa-miR-1321, hsa-miR-6780a-3p, hsa-miR-3120-5p, hsa-miR-7-2-3p, hsa-miR-6888-3p, hsa-miR-4770, hsa-miR-324-5p, hsa-miR-4726-5p, hsa-miR-3659, hsa-miR-7162-3p, hsa-miR-548am-3p, hsa-miR-766-3p, hsa-miR-197-5p, hsa-miR-5683, hsa-miR-6785-5p, hsa-miR-1827,
hsa-miR-580-5p, hsa-miR-302c-3p, hsa-miR-6891-5p, hsa-miR-5699-5p, hsa-miR-2681-3p, hsa-miR-204-5p, hsa-miR-362-3p, hsa-miR-491-5p, hsa-miR-615-3p, hsa-miR-26a-5p, hsa-miR-126-3p, hsa-miR-185-5p, hsa-miR-552-3p, hsa-miR-3132, hsa-let-7f-5p, hsa-miR-4500, hsa-miR-7855-5p, hsa-miR-133b, hsa-miR-548t-5p, hsa-miR-4769-5p, hsa-miR-149-3p, hsa-miR-4481, hsa-miR-514a-3p, hsa-miR-511-3p, hsa-miR-6880-5p,
hsa-miR-519d-3p, hsa-miR-6132, hsa-miR-3151-5p, hsa-miR-122b-5p, hsa-miR-92a-3p, hsa-miR-4765, hsa-miR-493-3p, hsa-miR-6854-5p, hsa-miR-3162-5p, hsa-miR-616-5p, hsa-miR-7150, hsa-miR-421, hsa-miR-3127-3p, hsa-miR-96-5p, hsa-miR-299-5p, hsa-miR-29b-3p, hsa-miR-5682, hsa-miR-30c-5p, hsa-miR-184, hsa-miR-103a-3p, hsa-miR-3934-5p, hsa-miR-29a-3p, hsa-miR-6883-3p, hsa-miR-2861, hsa-miR-3126-3p,
hsa-miR-149-5p, hsa-miR-548v, hsa-miR-3194-5p, hsa-miR-411-5p, hsa-miR-659-3p, hsa-miR-4284, hsa-let-7e-5p, hsa-miR-3164, hsa-miR-6778-3p, hsa-miR-618, hsa-miR-552-5p, hsa-miR-4743-3p, hsa-miR-379-5p, hsa-miR-190a-3p, hsa-miR-6086, hsa-miR-6791-3p, hsa-miR-4433a-3p, hsa-miR-133a-3p, hsa-miR-302b-3p, hsa-miR-6873-3p, hsa-miR-10a-5p, hsa-miR-412-3p, hsa-miR-6765-3p, hsa-miR-4446-3p, hsa-miR-548aj-5p,
hsa-miR-6799-5p, hsa-miR-708-5p, hsa-miR-6794-5p, hsa-miR-4510, hsa-miR-5189-3p, hsa-miR-6716-5p, hsa-miR-26b-5p, hsa-miR-5681a, hsa-miR-3140-5p, hsa-miR-34b-3p, hsa-miR-6744-5p, hsa-miR-4740-3p, hsa-miR-889-3p, hsa-miR-34a-5p, hsa-miR-302d-5p, hsa-miR-3153, hsa-miR-6783-5p, hsa-miR-4637, hsa-miR-6892-3p, hsa-miR-192-5p, hsa-miR-570-3p, hsa-miR-107, hsa-miR-4477b, hsa-miR-4723-3p, hsa-miR-4747-5p,
hsa-miR-4482-3p, hsa-miR-3189-5p, hsa-miR-6864-3p, hsa-miR-4721, hsa-miR-548ac, hsa-miR-944, hsa-miR-3175, hsa-miR-520d-5p, hsa-miR-4756-5p, hsa-miR-4735-3p, hsa-miR-6809-3p, hsa-miR-675-5p, hsa-miR-301a-3p, hsa-miR-6852-3p, hsa-miR-197-3p, hsa-miR-6836-3p, hsa-miR-3972, hsa-miR-338-3p, hsa-miR-4793-5p, hsa-miR-133a-5p, hsa-miR-3646, hsa-miR-3064-5p, hsa-miR-664a-5p, hsa-miR-548bb-3p, hsa-miR-20a-5p,
hsa-miR-513c-5p, hsa-miR-5589-3p, hsa-miR-210-5p, hsa-miR-1236-3p, hsa-miR-4726-3p, hsa-miR-3689c, hsa-miR-548ah-3p, hsa-miR-361-3p, hsa-miR-4257, hsa-miR-3202, hsa-miR-222-3p, hsa-miR-6875-3p, hsa-miR-6859-5p, hsa-miR-642a-5p, hsa-miR-4768-3p, hsa-miR-98-5p, hsa-miR-548g-3p, hsa-miR-943, hsa-miR-6755-5p, hsa-miR-4469, hsa-miR-1207-3p, hsa-miR-215-5p, hsa-miR-548an, hsa-miR-4799-5p, hsa-miR-135b-3p,
hsa-miR-8077, hsa-miR-4802-3p, hsa-miR-3119, hsa-miR-4733-3p, hsa-miR-942-3p, hsa-miR-6807-5p, hsa-miR-3183, hsa-miR-4280, hsa-miR-3136-5p, hsa-miR-6778-5p, hsa-miR-17-5p, hsa-miR-3137, hsa-miR-24-3p, hsa-miR-4263, hsa-miR-6757-5p, hsa-miR-574-5p, hsa-miR-580-3p, hsa-miR-4506, hsa-miR-3611, hsa-miR-3613-3p, hsa-miR-1255b-5p, hsa-miR-3125, hsa-miR-370-5p, hsa-miR-335-5p, hsa-miR-3909,
hsa-miR-451b, hsa-miR-520c-3p, hsa-miR-3622a-3p, hsa-miR-6857-3p, hsa-miR-363-5p, hsa-miR-4470, hsa-miR-5692a, hsa-miR-302e, hsa-miR-1207-5p, hsa-miR-3190-5p, hsa-miR-124-5p, hsa-miR-6780a-5p, hsa-miR-5696, hsa-miR-6088, hsa-miR-20b-5p, hsa-miR-4648, hsa-miR-7847-3p, hsa-miR-134-3p, hsa-miR-7-5p, hsa-miR-3689a-3p, hsa-miR-129-1-3p, hsa-miR-1910-3p, hsa-miR-2114-5p, hsa-miR-3612, hsa-miR-548n,
hsa-miR-6859-3p, hsa-miR-6129, hsa-miR-4436a, hsa-miR-526b-3p, hsa-miR-548x-5p, hsa-miR-6817-3p, hsa-miR-6881-3p, hsa-miR-6499-3p, hsa-miR-6134, hsa-miR-6515-3p, hsa-miR-548d-3p, hsa-miR-5588-3p, hsa-miR-7114-5p, hsa-miR-4517, hsa-miR-4326, hsa-miR-539-5p, hsa-miR-633, hsa-miR-4465, hsa-miR-378a-5p, hsa-miR-5001-3p, hsa-miR-6501-3p, hsa-miR-423-5p, hsa-miR-2278, hsa-miR-3155b, hsa-miR-6856-5p,
hsa-miR-6820-3p, hsa-miR-1180-5p, hsa-miR-5582-3p, hsa-miR-548ar-3p, hsa-miR-4302, hsa-miR-1303, hsa-miR-4722-5p, hsa-miR-1193, hsa-miR-7159-3p, hsa-miR-920, hsa-miR-1296-5p, hsa-miR-3152-3p, hsa-miR-34c-5p, hsa-miR-6865-5p, hsa-miR-1228-3p, hsa-miR-576-5p, hsa-miR-6733-5p, hsa-miR-5001-5p, hsa-miR-4695-5p, hsa-miR-135a-5p, hsa-miR-7110-3p, hsa-miR-383-3p, hsa-miR-3122, hsa-miR-486-3p, hsa-miR-519c-3p,
hsa-miR-6795-3p, hsa-miR-7854-3p, hsa-let-7c-5p, hsa-miR-676-3p, hsa-miR-6866-3p, hsa-miR-126-5p, hsa-miR-4745-5p, hsa-miR-650, hsa-miR-7157-5p, hsa-miR-548ah-5p, hsa-miR-7110-5p, hsa-miR-330-3p, hsa-miR-603, hsa-miR-20b-3p, hsa-miR-511-5p, hsa-miR-3173-3p, hsa-miR-646, hsa-miR-3940-3p, hsa-miR-4513, hsa-miR-1297, hsa-miR-302d-3p, hsa-miR-23b-5p, hsa-miR-520b-3p, hsa-miR-29b-2-5p, hsa-let-7g-5p,
hsa-miR-199a-3p, hsa-miR-6840-3p, hsa-miR-4710, hsa-miR-6766-5p, hsa-miR-4277, hsa-miR-3176, hsa-miR-520a-3p, hsa-miR-6752-5p, hsa-miR-6741-5p, hsa-miR-451a, hsa-miR-613, hsa-miR-140-3p, hsa-miR-762, hsa-miR-8485, hsa-let-7a-5p, hsa-miR-6830-3p, hsa-miR-4735-5p, hsa-miR-373-5p, hsa-miR-891b, hsa-miR-548e-5p, hsa-miR-429, hsa-miR-6790-5p, hsa-miR-4496, hsa-miR-6731-5p, hsa-miR-6855-3p,
hsa-miR-1304-5p, hsa-let-7i-5p, hsa-miR-29c-3p, hsa-miR-569, hsa-miR-6752-3p, hsa-miR-6769b-3p, hsa-miR-6836-5p, hsa-miR-1286, hsa-miR-4306, hsa-miR-2276-5p, hsa-miR-6815-3p, hsa-miR-6747-3p, hsa-miR-2116-3p, hsa-miR-5007-3p, hsa-miR-4654, hsa-miR-543, hsa-miR-4691-5p, hsa-miR-106b-5p, hsa-miR-4458, hsa-miR-3689b-3p, hsa-miR-216a-5p, hsa-miR-4533, hsa-miR-454-5p, hsa-miR-572, hsa-miR-30a-5p,
hsa-miR-9500, hsa-miR-125a-5p, hsa-miR-4644, hsa-miR-3915, hsa-miR-4662a-3p, hsa-miR-4483, hsa-miR-8066, hsa-miR-424-5p, hsa-miR-6833-5p, hsa-miR-4524b-3p, hsa-miR-548m, hsa-miR-6758-5p, hsa-miR-1226-3p, hsa-miR-3927-3p, hsa-miR-4736, hsa-miR-4729, hsa-miR-4439, hsa-miR-3133, hsa-miR-4775, hsa-miR-6730-5p, hsa-miR-6885-3p, hsa-miR-4732-3p, hsa-miR-135b-5p, hsa-miR-27a-3p, hsa-miR-3922-3p,
hsa-miR-27b-3p, hsa-miR-892c-5p, hsa-miR-515-5p, hsa-miR-297, hsa-miR-6815-5p, hsa-miR-218-5p, hsa-miR-33a-5p, hsa-miR-320a-3p, hsa-miR-3689d, hsa-miR-1915-3p, hsa-miR-372-5p, hsa-miR-7114-3p, hsa-miR-3916, hsa-miR-506-5p, hsa-miR-3714, hsa-miR-6739-5p, hsa-miR-6810-3p, hsa-miR-15a-5p, hsa-miR-7851-3p, hsa-miR-3190-3p, hsa-miR-186-5p, hsa-miR-6726-5p, hsa-miR-6090, hsa-miR-6510-5p, hsa-miR-10b-5p,
hsa-miR-3155a, hsa-miR-3924

microRNA set: collagen binding (GO:0005518)
